# Positive Regulation of Ion Transmembrane Transporter Activity (GO:0032414)

Organism: Homo sapiens
Source: Enrichr library GO Biological Process 2026
Set type: genes annotated to a Gene Ontology biological process
Resource: http://www.geneontology.org/

Genes (10):
WNK2, TCAF1, STAC, WNK3, VMP1, TRPC6, EDN1, ATP2A1, CTSS, EDNRA
